GO term: positive regulation of homotypic cell-cell adhesion
Species: Canis lupus familiaris
Database: Gene Ontology annotations
Description: Any process that activates or increases the frequency, rate, or extent of homotypic cell-cell adhesion.
Identifier: GO:0034112
Parent terms: is a positive regulation of cell-cell adhesion; is a regulation of homotypic cell-cell adhesion
Regulates: positively regulates homotypic cell-cell adhesion
Child terms with annotated genes: positive regulation of platelet aggregation (4)
Aspect: biological process
Evidence codes: IEA electronic annotation

Genes annotated directly (3):
- JAK1 (Janus kinase 1): involved in, IEA
- PLPP3 (phospholipid phosphatase 3): involved in, IEA
- CTNNB1 (catenin beta 1): involved in, IEA

Further genes annotated to more specific terms (4):
- MMRN1 (multimerin 1)
- PDPN (podoplanin)
- CTSG (cathepsin G)
- EMILIN2 (elastin microfibril interfacer 2)
